Organism: Caenorhabditis elegans
Source: WormEnrichr library Anatomy AutoRIF Predicted zscore
Set type: genes predicted for the term from their co-expression with genes already linked to it

Genes (200):
ace-1, acs-17, acy-3, agmo-1, ajm-1, apl-1, appg-1, asd-2, atf-2, atgp-1, B0353.1, bam-2, bar-1, bicd-1, blmp-1, bre-1, bus-8, C01B10.11, C05D10.4, C11E4.6, C14A4.12, C25E10.12, C30A5.10, C34C6.3, C54G4.4,
catp-1, cdh-5, cdh-9, cest-16, cest-26, cest-27, cest-8, chtb-1, chts-1, clc-6, clp-4, col-76, cor-1, crb-1, ddr-1, ddr-2, deb-1, dep-1, dip-2, dlg-1, dys-1, egl-15, egl-44, emb-9, ephx-1,
eps-8, exc-7, F02C12.1, F10G8.8, F11D5.1, F11E6.8, F13D11.4, F13D2.1, F14B8.5, F20D1.3, F21E9.2, F25F8.1, F26F12.3, F29B9.8, F42C5.9, F42H10.3, F43B10.1, F53B3.3, F54D1.6, far-1, fdgt-1, fhod-1, fln-2, frm-2, frm-7,
ftt-2, fut-8, gei-1, gid-2, glam-1, gldi-9, gln-3, grdn-1, heh-1, hlb-1, htrl-1, hum-4, ifo-1, ikb-1, jac-1, jmjd-3.1, jph-1, K09F5.6, kin-29, klc-2, ldb-1, lec-5, let-2, lgx-1, lim-8,
lrch-1, ltd-1, M28.8, mab-31, mig-10, mig-6, mnr-1, mxt-1, nab-1, nhl-1, nhr-3, nhx-4, noca-2, oac-46, pat-2, pat-4, pes-4, plpr-1, plx-2, pqn-26, pqn-89, prmn-1, ptc-3, ptp-1, ptr-20,
R02F11.1, R04B3.3, R12A1.3, rei-2, rfip-1, rga-9, rgl-1, rig-1, rrc-1, rsf-1, scav-6, sdpn-1, set-18, set-19, set-30, shn-1, siah-1, slo-1, sma-5, sorb-1, spc-1, sup-12, sup-37, syg-1, syx-2,
T04B8.5, T13C2.3, T19D12.6, T20F5.4, T28D6.4, tag-196, tag-278, tag-343, tbc-7, tln-1, tmc-2, tmem-184, tmem-24, tns-1, toca-1, tsp-14, ttbk-7, ttx-1, ttyh-1, tub-2, twk-11, uig-1, unc-112, unc-115, unc-43,
unc-44, unc-53, unc-70, unc-82, unc-83, vab-9, vglu-2, vhp-1, W01C8.5, W03G11.3, W03G11.4, W05F2.4, W06F12.2, wdr-62, Y37D8A.16, Y43F8C.3, Y64G10A.7, Y97E10C.1, yap-1, zag-1, ZC190.4, ZC247.2, zfh-2, ZK287.1, zoo-1

Set: grinder
